microRNA set: Tppp
Species: Rattus norvegicus
Database: miEAA, miRTarBase mature

microRNAs (1):
rno-miR-206-3p
